phosphoglycerate kinase activity
Saccharomyces cerevisiae S288C, Gene Ontology annotations

Catalysis of the reaction: 3-phospho-D-glycerate + ATP = 3-phospho-D-glyceroyl phosphate + ADP + H+.

Identifier: GO:0004618
Parent terms: is a kinase activity; is a phosphotransferase activity, carboxyl group as acceptor
Aspect: molecular function
Evidence codes: IBA biological aspect of ancestor; IDA direct assay; IEA electronic annotation; RCA reviewed computational analysis

Genes annotated directly (1):
- PGK1 (phosphoglycerate kinase): enables, IDA PMID:6254992; IEA; IBA; RCA (part of bifid shunt; occurs in cytosol; has input ADP(3-); has input 3-phosphonato-D-glyceroyl phosphate(4-); has output ATP(4-)); 2 more
